Organism: Rattus norvegicus
Source: TISSUES (Jensen lab), experiments channel; confidence from 1 to 5 (part 3 of 5)
Aspect: BrendaTissueOBO

Genes annotated directly: confidence 1, BodyMap; MIT, continued:
Amacr, Ambra1, Amdhd2, Ammecr1l, Amn1, Amotl1, Amotl2, Ampd2, Amz1, Amz2, Anapc10, Anapc11, Anapc2, Anapc7, Angel1, Angpt2, Angptl4, Ank1, Ankh, Ankle1, Ankrd13b, Ankrd13d, Ankrd16, Ankrd28, Ankrd33b,
Ankrd40, Ankrd46, Ankrd49, Ankrd50, Ankrd52, Ankrd54, Ankrd9, Anks1a, Anks3, Ano10, Antkmt, Ap1ar, Ap1g2, Ap2a1, Ap3s2, Ap4b1, Ap4m1, Ap5b1, Ap5s1, Apbb2, Apbb3, Apcdd1, Apex2, Apip, Aplf,
Apobec3, Apobr, Apom, Apoo, Apool, Appl2, Aptx, Arfgap3, Arfgef2, Arhgap10, Arhgap11a, Arhgap19, Arhgap21, Arhgap22, Arhgap23, Arhgap26, Arhgap29, Arhgap31, Arhgap35, Arhgap39, Arhgap6, Arhgef10, Arhgef10l, Arhgef11, Arhgef25,
Arid1b, Arid3a, Arid3b, Arid5a, Ark2n, Arl15, Arl16, Arl4d, Arl8a, Armc10, Armc5, Armc6, Armc7, Armc8, Armc9, Armcx2, Armcx3, Armh3, Armh4, Arpin, Arrdc2, Arrdc4, Arsa, Arsb, Arsk,
Arsl, Art4, Arv1, Arvcf, As3mt, Asb13, Asb3, Asb6, Asb7, Ascc2, Asf1a, Asmtl, Asns, Aspa, Asph, Aspm, Aspscr1, Atad3a, Atf5, Atf6b, Atf7, Atg10, Atg101, Atg14, Atg16l2,
Atg2b, Atg4b, Atg4d, Atg5, Atg7, Atg9a, Atl2, Atp11a, Atp23, Atp6v0e2, Atp8b2, Atp8b4, Atp9b, Atpaf1, Atpaf2, Atpsckmt, Atraid, Atrip, Atxn1, Atxn1l, Atxn2, Atxn7, Atxn7l1, Atxn7l2, Aurka,
Aurkb, Aurkc, Aven, Avpi1, B3galnt1, B3galnt2, B3galt4, B3galt6, B3gnt7, B4galt3, B4galt5, B4galt7, B9d2, Babam1, Bace1, Bace2, Bach1, Bach2, Bag3, Bag4, Bahd1, Baiap2, Baiap3, Bambi, Banp,
Batf, Batf3, Bax, Bbln, Bbs10, Bbs2, Bbs4, Bbs9, Bcam, Bcar3, Bcat1, Bccip, Bckdk, Bcl11a, Bcl11b, Bcl2l12, Bcl2l14, Bcl3, Bcl6, Bcl7b, Bcl7c, Bcl9l, Bcor, Bcr, Bcs1l,
Bend5, Bfar, Bhlhe40, Bicc1, Bicra, Bicral, Birc5, Bivm, Bkgd, Blcap, Bles03, Blm, Bloc1s3, Bloc1s5, Bloc1s6, Blzf1, Bmf, Bmp1, Bmp4, Bmpr2, Bnip1, Bod1, Bola1, Bola3, Bora,
Borcs5, Borcs6, Borcs7, Brat1, Brd10, Brd3, Brd4, Brd9, Brf1, Brf2, Bri3, Brix1, Brpf1, Brpf3, Btbd10, Btbd19, Btbd2, Btbd6, Btbd7, Btbd9, Btd, Btf3l4, Btnl10, Btrc, Bub1,
Bud23, Bysl, C10h17orf58, C10h17orf75, C10h1orf35, C11h22orf39, C11h3orf38, C11h3orf70, C130050O18Rikl, C13h1orf21, C13h1orf53, C13h1orf74, C15h14orf93, C15h8orf58, C16h19orf44, C17h7orf25, C18h18orf54, C18h5orf63, C1d, C1galt1c1, C1h10orf143, C1h19orf48, C1h6orf120, C1h9orf85, C1qtnf1,
C1qtnf2, C1qtnf5, C1qtnf6, C1qtnf7, C1rl, C2, C2cd2, C2cd2l, C2cd3, C2cd5, C2h1orf52, C2h5orf22, C2h5orf34, C3h9orf78, C4a, C4h2orf42, C5ar2, C5h1orf122, C5h1orf159, C5h1orf174, C5h1orf50, C7h19orf25, C7h8orf76, C7h8orf82, C8h11orf71,
Caap1, Cab39l, Cabcoco1, Cables1, Cacfd1, Cactin, Cad, Cadm1, Cadm3, Cadm4, Calhm2, Calhm6, Camk1d, Camk2g, Camsap1, Camsap2, Camta2, Cant1, Capn10, Capn13, Capn15, Capn5, Card10, Card19, Carm1,
Carmil1, Carmil2, Cars1, Caskin2, Casp9, Castor1, Cbfa2t3, Cbll1, Cbr3, Cbr4, Cbx4, Cbx6, Cbx7, Cbx8, Cc2d1a, Ccar1, Ccar2, Ccbe1, Ccdc102a, Ccdc125, Ccdc127, Ccdc134, Ccdc137, Ccdc167, Ccdc17,
Ccdc174, Ccdc181, Ccdc22, Ccdc25, Ccdc28b, Ccdc32, Ccdc43, Ccdc51, Ccdc59, Ccdc6, Ccdc61, Ccdc62, Ccdc66, Ccdc71, Ccdc71l, Ccdc77, Ccdc86, Ccdc88b, Ccdc9, Ccdc97, Cchcr1, Ccl17, Ccl24, Ccl4, Ccn2,
Ccna2, Ccnf, Ccnh, Ccnk, Ccnq, Ccnyl1, Ccp110, Ccr9, Ccs, Cd200r1, Cd200r1l, Cd226, Cd27, Cd274, Cd28, Cd300c2, Cd300c2l1, Cd300e, Cd300lf, Cd320, Cd33, Cd40lg, Cd6, Cd8b, Cd96,
Cd99, Cdadc1, Cdan1, Cdc14a, Cdc20, Cdc25a, Cdc25c, Cdc26, Cdc37l1, Cdc40, Cdc42bpg, Cdc42ep1, Cdc42ep2, Cdc42ep4, Cdc42ep5, Cdc6, Cdc7, Cdca3, Cdca4, Cdca7, Cdca7l, Cdca8, Cdh11, Cdh5, Cdip1,
Cdk10, Cdk11b, Cdk14, Cdk19, Cdk2, Cdk20, Cdk5rap1, Cdk5rap2, Cdk6, Cdkal1, Cdkl1, Cdkn2aip, Cdkn2c, Cdkn3, Cdpf1, Cdr2l, Cdt1, Cdyl2, Ceacam1, Cebpa, Cebpzos, Cecr2, Cenpe, Cenpf, Cenph,
Cenpl, Cenpn, Cenpo, Cenpt, Cenpv, Cep120, Cep131, Cep164, Cep170, Cep19, Cep192, Cep250, Cep295, Cep41, Cep44, Cep57, Cep57l1, Cep63, Cep68, Cep76, Cep83, Cep85, Cep89, Cep97, Cers4,
Cfap141, Cfap20, Cfap298, Cfap410, Cfb, Cfdp1, Cfh, Cfl2, Chac2, Chaf1a, Chchd2l2, Chchd4, Chchd5, Chchd7, Chd1l, Chd7, Chek2, Cherp, Chfr, Chit1, Chlsn, Chm, Chmp1b2, Chmp4bl1, Chmp6,
Chmp7, Chodl, Chpf, Chpf2, Chst1, Chst11, Chst12, Chst15, Chst2, Chst3, Chsy1, Ciao3, Cilk1, Cinp, Cirsr, Cisd3, Cish, Cited4, Ciz1, Ckap2, Ckap2l, Ckap4, Cks1b, Cks2, Clasrp,
Clcc1, Clcf1, Clcn4, Clcn6, Cldn12, Cldnd1, Clec10a, Clec14a, Clec2l, Clec3b, Clec4a, Clec4d, Clip1, Clip2, Clk2, Cln3, Cln6, Cln8, Clock, Clp1, Clpp, Clstn1, Cmc1, Cmip, Cmklr1,
Cmpk2, Cmtm3, Cmtm7, Cmtr2, Cnep1r1, Cnih1, Cnih4, Cnnm3, Cnot11, Cnot12, Cnot4, Cnot9, Cnpy4, Coa4, Coasy, Cobll1, Cog1, Cog2, Cog6, Cog8, Col16a1, Col17a1, Col18a1, Col20a1, Col5a1,
Col6a2, Col8a2, Commd1, Commd2, Comtd1, Coprs, Cops6, Cops7b, Copz2, Coq10a, Coq4, Coq5, Coq6, Coq7, Coq8a, Coq8b, Coq9, Coro1c, Coro7, Cox10, Cox15, Cox18, Cox19, Coxfa4l3, Cpap,
Cpd, Cped1, Cpne2, Cpne7, Cpne8, Cpped1, Cpsf1, Cpxm2, Cradd, Cramp1, Crat, Creb3l2, Crebl2, Creld1, Crim1, Crispld2, Crls1, Crnkl1, Crtc3, Cry1, Cry2, Cryaa, Crybg1, Cryl1, Cryzl1,
Csf2ra, Csf3r, Csgalnact1, Csgalnact2, Csnk1e, Csnk1g1, Csnk2a2, Csrnp1, Cst7, Cstf1, Cstf2, Cstf2t, Cstf3, Cstpp1, Ctbp2, Ctc1, Ctdspl, Ctnnal1, Ctnnbip1, Ctns, Cttnbp2nl, Ctu1, Cuedc1, Cuedc2, Cul2,
Cul7, Cul9, Cutc, Cwc22, Cwc25, Cwc27, Cwf19l2, Cx3cr1, Cxcl11, Cxcl17, Cxcl6, Cxcl9, Cxcr2, Cxcr3, Cxhxorf38, Cxxc1, Cyb561d2, Cyb5d1, Cyb5r1, Cybrd1, Cygb, Cyld, Cyp20a1, Cyp2ab1, Cyp2u1,
Cyp4f17, Cyp4v3, Cyren, Cyth3, Cyyr1, Czib, D2hgdh, D3Z940_RAT, D3ZAB3_RAT, D3ZFF8_RAT, D3ZMU9_RAT, D3ZMY4_RAT, D3ZQM9_RAT, D3ZU48_RAT, D3ZU53_RAT, D3ZVW0_RAT, D3ZWF4_RAT, D3ZX87_RAT, D4A3D1_RAT, D4A4L6_RAT, D4A5Y5_RAT, D4A6V3_RAT, Daam1, Daglb, Dalrd3,
Dap3, Dapk1, Dars2, Dbr1, Dbt, Dcaf10, Dcaf15, Dcaf17, Dcaf4, Dcaf5, Dcbld1, Dchs1, Dclk2, Dclre1a, Dclre1b, Dclre1c, Dcp1a, Dcp1b, Dcph1, Dcps, Dctd, Dctn3, Dctn6, Dctpp1, Dcun1d1,
Dcun1d4, Dcxr, Dda1, Ddb2, Ddhd1, Ddi2, Ddx19a, Ddx24, Ddx27, Ddx28, Ddx31, Ddx41, Ddx51, Ddx52, Ddx55, Ddx56, Ddx59, Dedd, Dedd2, Def6, Def8, Defb36, Dele1, Dennd10, Dennd11,
Dennd1a, Dennd2a, Dennd2b, Dennd5b, Depdc5, Deptor, Desi1, Desi2, Det1, Dexi, Dffa, Dffb, Dgat2, Dgcr8, Dgkq, Dhcr24, Dhdds, Dhodh, Dhps, Dhrs1, Dhrs11, Dhrs13, Dhrs3, Dhrs4, Dhrs7,
Dhrsx, Dhx16, Dhx29, Dhx30, Dhx32, Dhx33, Dhx35, Dhx37, Dhx38, Dhx40, Dhx58, Dhx8, Diablo, Dicer1, Dimt1, Dipk2a, Diras2, Dis3, Dis3l, Dlc1, Dlg3, Dlgap5, Dmac1, Dmap1, Dmbt1,
Dmpk, Dmtn, Dmwd, Dnaaf10, Dnaaf2, Dnaaf5, Dnajb12, Dnajb2, Dnajb4, Dnajc11, Dnajc15, Dnajc16, Dnajc17, Dnajc18, Dnajc19, Dnajc21, Dnajc24, Dnajc25, Dnajc27, Dnajc30, Dnajc4, Dnal4, Dnlz, Dnmbp, Dnph1,
Dnttip1, Doc2g, Dock1, Dock6, Dock7, Dohh, Dok1, Dok2, Dok4, Dolk, Dolpp1, Donson, Dot1l, Dpagt1, Dpcd, Dpep2, Dph1, Dph2, Dph3, Dph5, Dph7, Dpm1, Dpp9, Dpy19l3, Dpy19l4,
Dpysl3, Dram1, Drosha, Dscc1, Dsg1, Dsn1, Dstyk, Dtd2, Dtnb, Dtnbp1, Dtx1, Dtx2, Dtx3, Dtx4, Dus2, Dus3l, Dusp10, Dusp12, Dusp16, Dusp18, Dusp2, Dusp3, Dusp7, Dvl1, Dvl2,
Dvl3, Dxo, Dym, Dynll2, Dyrk1b, Dyrk3, Dysf, E2f1, E2f3, E2f6, E4f1, Eaf2, Ebi3, Ebp, Ebpl, Ecd, Echdc1, Eci2, Ecm1, Ecsit, Edc3, Edc4, Edrf1, Eea1, Eef1akmt1,
Eef1akmt2, Eef1akmt4, Eef1e1, Eefsec, Eeig1, Eeig2, Eepd1, Efcc1, Efemp2, Efhd1, Efl1, Efnb1, Efnb2, Egfl8, Egflam, Egln1, Ehd2, Ehmt1, Eif1ad, Eif2ak4, Eif4e3, Eif4enif1, Eif4g1, Eif5b-2, Eipr1,
Elac2, Elk1, Ell, Elmo3, Elmod3, Elof1, Elp5, Elp6, Emc1, Emc4, Emc6, Emcn, Emilin2, Eml1, Eml2, Emp2, Emsy, Enah, Enc1, Endov, Engase, Eno3, Enoph1, Enpp1, Enpp4,
Enpp5, Enpp6, Entpd5, Entpd6, Entr1, Entrep3, Eny2, Eogt, Eola1, Eomes, Epb41l3, Epb42, Epc2, Epha2, Ephb4, Eps15l1, Eps8, Eral1, Erc1, Ercc2, Ercc6, Erf, Erg, Erg28, Eri3,
Erich1, Erlin1, Erlin2, Ermap, Ermard, Ern1, Ero1a, Esam, Esf1, Esm1, Ess2, Etfbkmt, Ethe1, Ets2, Etv5, Etv6, Evi5l, Exd2, Exo5, Exoc3l1, Exoc3l4, Exoc8, Exosc2, Exosc3, Exosc4,
Exosc5, Exosc6, Extl3, Eya3, Ezh2, F11r, F13a1, F1LT30_RAT, F1LTD4_RAT, F1LTY5_RAT, F1LWD0_RAT, F1LWD1_RAT, F1LYU4_RAT, F1LZ11_RAT, F1LZY6_RAT, F1M0B7_RAT, F1M265_RAT, F1M3X3_RAT, F1M3Y4_RAT, F1M405_RAT, F1M4R1_RAT, F1M5G7_RAT, F1M5X4_RAT, F1M663_RAT, F2rl2,
F3, F8, F8a1, Faap100, Faap20, Fadd, Fads2, Faf2, Fahd1, Fahd2a, Fam110b, Fam114a1, Fam117a, Fam117b, Fam124a, Fam149b1, Fam151b, Fam167a, Fam168a, Fam169b, Fam171a1, Fam171a2, Fam174a, Fam174b, Fam174c,
Fam177a1, Fam185a, Fam193b, Fam20c, Fam219a, Fam220a, Fam222b, Fam234b, Fam241a, Fam43a, Fam53a, Fam53c, Fam76a, Fam78a, Fam8a1, Fam98a, Fam98c, Fanci, Fancl, Fars2, Fastk, Fastkd1, Fastkd2, Fastkd3, Faxdc2,
Fbf1, Fblim1, Fbln1, Fbn1, Fbrs, Fbrsl1, Fbxl12, Fbxl19, Fbxl4, Fbxl6, Fbxo25, Fbxo31, Fbxo33, Fbxo34, Fbxo42, Fbxo46, Fbxo5, Fbxo8, Fbxw11, Fbxw17, Fbxw7, Fbxw8, Fcer2, Fcho1, Fchsd1,
Fdx2, Fem1c, Fermt2, Fes, Fez2, Ffar2, Fgd5, Fgf1, Fgf7, Fgfr3, Fhdc1, Fhip1b, Fhl1, Fhl2, Fhl3, Fhod3, Fig4, Fiz1, Fkbp10, Fkbp14, Fkbp5, Fkbp7, Fkbp9, Fkbpl, Fkrp,
Fktn, Flad1, Flt1, Flt4, Flvcr1, Flywch1, Fn3krp, Fnbp1l, Fndc3b, Fnip2, Focad, Folr2, Foxj2, Foxk1, Foxo3, Foxo4, Foxp4, Fpgs, Fpgt, Frat2, Frmd4a, Frmd8, Frrs1, Frs2, Fsaf1,
Fto, Ftsj1, Fubp3, Fuca2, Fundc2, Fxn, Fxyd6, Fzr1, G2e3, G4, G6pc3, Gab1, Gab2, Gabpb1, Gadd45b, Gadd45g, Galc, Gale, Galk1, Galm, Galns, Galnt12, Galnt18, Galnt7, Ganc,
Gapt, Garre1, Gata6, Gatb, Gatc, Gba2, Gbe1, Gca, Gcc1, Gcc2, Gcfc2, Gcgr, Gcnt1, Gcnt2, Gcsam, Gcsh, Gdap2, Gemin2, Gemin5, Gemin6, Gemin7, Gemin8, Get1, Get3, Get4,
Gfi1b, Gfm2, Gfod1, Gfra3, Gga1, Gga3, Ggact, Ggct, Ggps1, Ghdc, Gid4, Gigyf1, Gigyf2, Gimap1, Gimap5, Gimap8, Gin1, Gins1, Gins4, Gja4, Gkap1, Gla, Glb1l, Glcci1, Glce,
Glipr2, Glis2, Glt8d1, Gmcl1, Gmds, Gmeb1, Gmeb2, Gmnn, Gmppa, Gmppb, Gmpr2, Gna11, Gna15, Gnal, Gnaq, Gnb4, Gng12, Gnl1, Gnl2, Gnpda2, Gnpnat1, Golga1, Golga2, Golga3, Golm1,
Golph3l, Gon4l, Gopc, Gorab, Gorasp1, Gp1ba, Gpaa1, Gpank1, Gpatch1, Gpatch2l, Gpatch3, Gpatch4, Gpatch8, Gpbp1l1, Gpd1l, Gphra, Gpihbp1, Gpkow, Gpm6a, Gpm6b, Gpn1, Gpn2, Gpn3, Gpr107, Gpr108,
Gpr132, Gpr137, Gpr137b, Gpr146, Gpr155, Gpr171, Gpr180, Gpr31, Gpr39, Gpr55, Gpr68, Gpr88, Gprasp1, Gprasp2, Gprasp3, Gprc5c, Gps2, Gpsm1, Gpsm3, Gpx7, Gpx8, Gramd2b, Grem1, Grem2, Grhpr,
Gripap1, Grwd1, Gsta6, Gstm4, Gstz1, Gtf2e1, Gtf2f1, Gtf2h2, Gtf2h3, Gtf2h4, Gtf2h5, Gtf3a, Gtf3c5, Gtf3c6, Gtpbp1, Gtpbp10, Gtpbp2, Gtpbp4, Gxylt1, Gys1, Gzf1, Gzma, H2bc21, H6pd, Habp4,
Hacd2, Hacd4, Hacl2, Hars2, Haspin, Haus3, Haus4, Haus5, Hbq1b, Hccs, Hcst, Hdac10, Hdac4, Hdac5, Hdac9, Hddc2, Hddc3, Hdgfl2, Hdgfl3, Hdhd5, Hdip1, Heatr3, Heatr5b, Heatr6, Hectd3,
Hectd4, Helb, Helq, Hemk1, Hemk2, Hepacam2, Herc3, Herpud2, Hes5, Hes6, Hexim1, Hgh1, Hhex, Hibch, Hif1an, Hinfp, Hint3, Hipk2, Hirip3, Hist3h2ba, Hjurp, Hlx, Hmg20b, Hmgxb3, Hmgxb4,
Hnrnpc, Hnrnph3, Hnrnpll, Homer3, Hpf1, Hpgd, Hps1, Hps4, Hps6, Hs1bp3, Hs2st1, Hs3st1, Hscb, Hsdl1, Hsdl2, Hsf2, Hsh2d, Hspa12b, Hspbap1, Hspbp1, Htatip2, Htatsf1, Htra2, Hus1, HVR01_RAT,
Hyal1, Hyal3, Hycc1, Hyls1, Iars1, Iars2, Iba57, Ica1, Ice2, Icmt, Icos, Id4, Idnk, Ier3, Iffo1, Ifgga2l2, Ifit2, Ifrd2, Ift140, Ift27, Ift38, Ift43, Ift52, Ift54, Ift74,
Ift80, Ift81, Ift88, Igfbp4, Ighmbp2, Igsf10, Igsf7, Igsf8, Ikbip, Il11ra1, Il17re, Il18r1, Il1rl1, Il1rn, Il22ra2, Il27ra, Il34, Il3ra, Il4i1, Il7, Ilf3, Immp1l, Impa2, Impdh1, Inafm1,
Incenp, Ing1, Ing2, Ing3, Ing5, Inhca, Ino80, Ino80c, Ino80d, Inpp1, Inpp5a, Inpp5b, Inpp5e, Insig2, Insr, Ints11, Ints12, Ints14, Ints15, Ints2, Ints3, Ints4, Ints5, Ints6l, Ints9,
Ipcef1, Ipmk, Ipo11, Ipo13, Ipo4, Ipp, Ippk, Iqcb1, Iqcc, Irag1, Irak2, Irak3, Irak4, Irf2bp1, Irf2bpl, Irf6, Irgq, Irs1, Isca2, Isg15, Isg20l2, Islr, Isoc2a, Isyna1, Itfg2,
Itga11, Itga3, Itga6, Itga8, Itgax, Itgb1bp2, Itgb3, Itgb3bp, Itgbl1, Itk, Itm2a, Itpk1, Itpkb, Itpkc, Itpripl1, Itsn1, Izumo4, Jade1, Jagn1, Jakmip1, Jam2, Jam3, Jarid2, Jazf1, Jdp2,
Jkamp, Jmjd6, Jmjd7, Jmjd8, Josd1, Josd2, Jpt2, Jrk, Jrkl, Kank1, Kank3, Kansl3, Kat14, Kat2a, Kat6b, Kat8, Katna1, Katnb1, Katnbl1, Katnip, Kbtbd11, Kbtbd4, Kcnj8, Kcnk13, Kcnn4,
Kctd1, Kctd10, Kctd18, Kctd2, Kctd3, Kctd6, Kctd7, Kctd9, Kdelr3, Kdm2b, Kdm4b, Kdm6b, Kdm8, Kdsr, Keap1, Kel, Khdrbs3, Khk, Khsrp, Kiaa0319l, Kiaa0586, Kiaa1191, Kiaa1614, Kiaa1958, Kics2,
Kif16b, Kif20a, Kif21b, Kif22, Kif23, Kif2a, Kif2c, Kif3a, Kif3b, Kif4a, Kifap3, Kifbp, Kifc1, Kin, Kirrel1, Kiz, Klc2, Klc4, Klf1, Klf13, Klf16, Klhdc10, Klhdc8a, Klhl12, Klhl13,
Klhl14, Klhl17, Klhl18, Klhl2, Klhl20, Klhl21, Klhl25, Klhl36, Klhl42, Klhl7, Klhl8, Klk1, Klrb1f, Kmt5a, Kmt5c, Knstrn, Kpna2, Kpna3, Kpna5, Kptn, Krabd3, Ksr1, Lactb, Lactb2, Lama2,
Lamb1, Lamc1, Lamp3, Lancl1, Lancl2, Laptm4b, Larp1b, Larp7, Lars2, Las1l, Lats1, Layn, Lbhd2, Lcat, Lcmt1, Lcmt2, Ldaf1, Ldah, Ldb2, Ldlr, Ldlrad4, Lef1, Lemd3, Leng9, Letm1,
Letm2, Letmd1, Lgals5, Lgalsl, Lhpp, Lias, Lig1, Lilrb4, Limch1, Lims2, Lin37, Lin52, Lin54, Lix1l, Llgl1, Lman2l, Lmcd1, Lmf1, Lmf2, Lmnb2, Lmo4, Lmtk2, Lnpk, Lnx2, LOC100911841,
LOC102555086, LOC102555217, LOC108348302, LOC257650, Loxl2, Lpcat1, Lpcat2, Lpcat4, Lpin1, Lpin3, Lratd2, Lrig1, Lrig2, Lrp10, Lrp5, Lrrc1, Lrrc14, Lrrc20, Lrrc25, Lrrc28, Lrrc41, Lrrc42, Lrrc45, Lrrc47, Lrrc49,
Lrrc57, Lrrc75a, Lrrc8a, Lrrc8b, Lrrc8c, Lrrc8d, Lrrcc1, Lrsam1, Lsg1, Lsm1, Lsm10, Lsm11, Lsm2, Lsr, Lst1, Ltbp2, Ltbp3, Ltbp4, Lto1, Lurap1l, Luzp1, Ly75, Lyar, Lyplal1, Lyrm2,
Lyrm4, Lyrm9, Lyset, Lysmd1, Lysmd2, Lysmd3, Lzic, Lztfl1, Lzts2, M0R4C5_RAT, M0R4X3_RAT, M0R5A0_RAT, M0R5K1_RAT, M0R5U0_RAT, M0R5W6_RAT, M0R693_RAT, M0R701_RAT, M0R789_RAT, M0R7Q2_RAT, M0R8A4_RAT, M0R9G9_RAT, M0RAR2_RAT, M0RCU6_RAT, M0RDL2_RAT, Mad1l1,
Mad2l1, Mad2l1bp, Mad2l2, Mafg, Mafk, Maged1, Maged2, Mageh1, Magi1, Magohb, Maip1, Malsu1, Maml1, Maml2, Man1c1, Man2a2, Manbal, Map1s, Map2k7, Map3k11, Map3k14, Map3k20, Map3k4, Map3k5, Map3k9,
Map4k3, Map7d1, Mapda, Mapk1ip1, Mapk8ip3, Mapkbp1, Marchf3, Marcksl1, Mark1, Mark2, Mark4, Marveld1, Mast3, Matk, Mavs, Mbd3, Mbd4, Mbd5, Mbd6, Mbip, Mblac1, Mboat1, Mbp, Mcam, Mcat,
Mccc1, Mccc2, Mcee, Mcemp1, Mcm4, Mcm9, Mcoln1, Mcoln2, Mcoln3, Mcrip1, Mcrip2, Mctp2, Mcu, Mcub, Mcur1, Mdc1, Mdk, Mdp1, Meaf6, Meak7, Med10, Med11, Med12, Med15, Med16,
Med17, Med18, Med19, Med20, Med21, Med24, Med25, Med26, Med27, Med28, Med29, Med30, Med31, Med7, Mefv, Meis1, Meis2, Meis3, Men1, Mest, Mettl1, Mettl14, Mettl16, Mettl17, Mettl18,
Mettl21a, Mettl22, Mettl23, Mettl25, Mettl25b, Mettl26, Mettl27, Mettl2a, Mfap1a, Mfap3, Mff, Mfhas1, Mfsd11, Mfsd2b, Mgat4a, Mgat4b, Mgme1, Mgrn1, Mib2, Micall1, Micall2, Micu1, Mid1ip1, Mideas, Midn,
Mief1, Mief2, Mien1, Mier2, Mier3, Miga2, Milr1, Mims2, Mindy1, Mindy3, Mipep, Mis18a, Miso1, Mitd1, Mix23, Mkks, Mknk1, Mks1, Mlh3, Mlkl, Mllt1, Mllt11, Mlxip, Mlycd, Mmachc,
Mmgt1, Mmp14, Mmp19, Mmp2, Mms22l, Mmut, Mnat1, Mnd1, Mnt, Mob3c, Mocs1, Mocs3, Mon1a, Mon1b, Morc2, Mospd3, Mov10, Mpdu1, Mpg, Mphosph6, Mphosph9, Mpi, Mplkip, Mppe1, Mpped1,
Mpv17l2, Mpzl2, Mrc2, Mre11, Mri1, Mrm1, Mrm3, Mrnip, Mroh1, Mrpl10, Mrpl12, Mrpl14, Mrpl15, Mrpl16, Mrpl19, Mrpl2, Mrpl21, Mrpl22, Mrpl35, Mrpl37, Mrpl39, Mrpl4, Mrpl42, Mrpl43, Mrpl46,
Mrpl47, Mrpl48, Mrpl49, Mrpl51, Mrpl55, Mrpl57, Mrps10, Mrps12, Mrps15, Mrps17, Mrps18a, Mrps2, Mrps22, Mrps24, Mrps27, Mrps28, Mrps30, Mrps34, Mrps35, Mrps5, Mrps9, Mrrf, Mrs2, Mrtfa, Ms4a7,
Msantd2, Msantd4, Msh3, Msh6, Msl3l2, Msln, Msra, Msrb2, Msrb3, Mss51, Mst1, Mt1a, Mtap, Mtcp1, Mterf3, Mterf4, Mtfmt, Mtg1, Mthfd1l, Mthfs, Mtif2, Mtif3, Mtm1, Mtmr14, Mtmr6,
Mtmr9, Mtnap1, Mto1, Mtpap, Mtres1, Mtrr, Mtss1, Mtss2, Mtus1, Mtx1, Mul1, Mus81, Mutyh, Mvb12a, Mxd1, Mxra7, Mybl2, Mycbp, Mycl, Myct1, Myg1, Mylk3, Myo10, Myo1d, Myo5c,
Myo6, Myo7a, Myof, Myorg, Mzt1, Mzt2, N4bp1, N4bp2, Naa30, Naa35, Naa38, Naa40, Naa60, Nab1, Nab2, Nabp2, Nacc1, Nacc2, Nadsyn1, Naf1, Nagk, Naglu, Nagpa, Naif1, Nanp,
Napg, Naprt, Narf, Nars2, Nat10, Nat9, Nav1, Naxd, Naxe, Nbas, Nbeal2, Ncald, Ncapd3, Ncapg2, Ncaph, Ncdn, Nceh1, Nck2, Nckipsd, Ncoa1, Ncoa5, Ncoa6, Ncoa7, Ncor2, Ncr1,
Ndc1, Ndc80, Ndor1, Ndst1, Ndufa10, Ndufa12, Ndufab1, Ndufaf1, Ndufaf4, Ndufaf5, Ndufaf6, Ndufaf7, Ndufaf8, Nebl, Necap1, Nectin2, Nedd1, Nedd4l, Neil1, Nek6, Nek8, Nelfa, Nelfb, Nelfe, Nemp1,
Nemp2, Net1, Neto2, Neu1, Neurl4, Nf2, Nfam1, Nfatc1, Nfatc2, Nfe2, Nfic, Nfkbib, Nfkbid, Nfkbil1, Nfkbiz, Nfu1, Nfya, Nhej1, Nherf2, Nhlrc2, Niban2, Niban3, Nicn1, Nid2, Nif3l1,
Nipal2, Nipal3, Nipsnap1, Nipsnap3b, Nkd2, Nkiras1, Nkiras2, Nkx2-3, Nle1, Nlrc4, Nme3, Nme7, Nmnat1, Nmnat3, Nmral1, Nmt2, Noa1, Nob1, Noc2l, Noc4l, Nod2, Nol10, Nol6, Nol9, Nop14,
Nop2, Nop9, Nopchap1, Nosip, Nostrin, Notch3, Notch4, Npat, Npc1, Npdc1, Npepl1, Npff, Npl, Nploc4, Nprl2, Nprl3, Nqo2, Nr2c1, Nr2c2ap, Nr5a1, Nrarp, Nrbf2, Nrbp2, Nrde2, Nrep,
Nrf1, Nrm, Nrp2, Nrxn1, Nsd2, Nsl1, Nsmce1, Nsmce2, Nsmf, Nsrp1, Nsun5, Nsun6, Nt5c3b, Nt5dc1, Nt5dc2, Nt5e, Ntaq1, Ntmt1, Ntn4, Ntng2, Ntpcr, Ntrk2, Nuak1, Nuak2, Nucb2,
Nudcd1, Nudt1, Nudt14, Nudt16, Nudt18, Nudt2, Nudt22, Nudt7, Nudt9, Nuf2, Nufip1, Numb, Nup133, Nup155, Nup160, Nup188, Nup35, Nup37, Nup42, Nup43, Nup85, Nup93, Nupr2, Nus1, Nusap1,
Nxn, Nxpe1, Nxpe3, Nxt2, Oaf, Oard1, Oas1b, Oasl, Obi1, Ocel1, Ociad2, Odf2, Odr4, Ofd1, Ogfod2, Ogfod3, Ogfrl1, Olfml2a, Olfml2b, Opa3, Opcml, Optn, Or10aa3, Orai1, Orai2,
Orai3, Orc5, Orc6, Ormdl1, Osbpl10, Osbpl11, Osbpl3, Osbpl5, Osbpl7, Osgep, Osgepl1, Osgin2, Osmr, Ostm1, Otos, Otud3, Otud6b, Otud7b, Oxa1l, Oxld1, P2rx1, P2ry10b, P2ry2, P3h3, P4ha2,
P4ha3, Pabir1, Pacs2, Paf1, Pafah1b3, Pagr1, Paip2b, Pak1ip1, Pak4, Pald1, Pals1, Pals2, Pam16, Pan2, Panx1, Papolg, Paqr6, Paqr8, Parm1, Parn, Parp3, Parp6, Pars2, Parva, Patl1,
Patz1, Paxip1, Pbdc1, Pbk, Pbx1, Pbx3, Pcbd2, Pccb, Pcdh12, Pcdh17, Pcdh18, Pcdhgc3, Pced1a, Pced1b, Pcgf3, Pcgf5, Pcgf6, Pcid2, Pcif1, Pck2, Pcnt, Pcnx1, Pcnx3, Pcyox1l, Pcyt1a,
Pdcd1lg2, Pdcd2l, Pdcd7, Pdcl3, Pde3a, Pde3b, Pde4dip, Pde8a, Pdf, Pdgfb, Pdgfc, Pdgfrb, Pdia5, Pdik1l, Pdk1, Pdk3, Pdlim4, Pdlim7, Pdp2, Pdpr, Pdrg1, Pds5b, Pdss1, Pdss2, Pdxk,
Pdxp, Peak1, Pear1, Pelp1, Per1, Per3, Pex1, Pex10, Pex11b, Pex16, Pex26, Pex3, Pex39, Pex7, Pfas, Pfdn4, Pfdn6, Pgam5, Pgap6, Pgls, Pgm1, Pgm2l1, Pgm3, Pgp, Pgpep1,
Pgrmc2, Pgs1, Phactr2, Phc1, Phc3, Phf13, Phf2, Phf23, Phf7, Phf8, Phka1, Phkb, Phlda3, Phlpp1, Phlpp2, Phospho1, Phospho2, Phpt1, Phtf2, Phyhd1, Pi4k2a, Pi4k2b, Pias4, Pibf1, Pick1,
Pigc, Pigh, Pign, Pigo, Pigp, Pigs, Pigt, Pigu, Pigv, Pigw, Pigx, Pigy, Pih1d1, Pik3c2b, Pik3r3, Pik3r4, Pik3r5, Pim1, Pim2, Pin4, Pinx1, Pip4k2b, Pip4p2, Pip5k1a, Pip5k1b,
Pir, Pithd1, Pitpnc1, Pitpnm2, Pitrm1, Pja1, Pkd1, Pkd2, Pkdcc, Pkig, Pknox1, Pla2g4b, Pla2g6, Pla2g7, Plagl2, Plcd1, Plekha5, Plekha8, Plekhg1, Plekhg2, Plekhg3, Plekhg5, Plekhh3, Plekhm1, Plekhn1,
Plgrkt, Plk1, Plk2, Plk3, Plod1, Plod2, Plp2, Plpp5, Plpp6, Pls3, Plscr4, Plxna1, Plxnc1, Plxnd1, Pmaip1, Pmf1, Pms1, Pms2, Pmvk, Pnkd, Pnkp, Pno1, Pnpla6, Pnpla7, Poc1a,
Poc1b, Poc5, Podxl, Pofut1, Pofut2, Pofut4, Pogk, Poglut1, Poglut2, Poglut3, Pola1, Pola2, Pold1, Pold2, Pole, Pole2, Pole4, Polg, Polh, Poll, Polm, Polr1b, Polr1e, Polr1f, Polr1g,
Polr1h, Polr3b, Polr3c, Polr3d, Polr3e, Polr3f, Polr3g, Polrmt, Pom121, Pomgnt1, Pomk, Pomt1, Pomt2, Pop5, Pop7, Pot1, Pot1b, Pou2f1, Ppbp, Ppcs, Ppfia1, Ppfibp1, Ppfibp2, Pphln1, Ppic,
Ppie, Ppih, Ppm1d, Ppm1f, Ppm1h, Ppm1l, Ppm1m, Ppme1, Ppp1r13b, Ppp1r14a, Ppp1r16a, Ppp1r37, Ppp1r3b, Ppp1r3c, Ppp1r7, Ppp2r3b, Ppp2r5b, Ppp2r5d, Ppp2r5e, Pprc1, Pptc7, Ppwd1, Pradc1, Pram1, Prc1,
Prcc, Prdm1, Prdm15, Prdm4, Prelp, Prepl, Prickle3, Prickle4, Primpol, Prkaa1, Prkab2, Prkag2, Prkca, Prkci, Prkcq, Prkra, Prkrip1, Prmt2, Prmt2ip, Prmt3, Prmt5, Prmt9, Procr, Prorp, Prorsd1,
Proser1, Prpf18, Prr3, Prr5, Prr5l, Prrc1, Prrx1, Prss23, Prss39, Prss53, Prtfdc1, Prune1, Prxl2a, Prxl2b, Pskh1, Psmb6l1, Psmc3ip, Psmd9, Psme3, Psmg1, Psmg2, Psmg3, Psph, Pstpip2, Ptafr,
Ptcd1, Ptcd2, Ptch1, Ptdss2, Pter, Ptger4, Ptges2, Ptgr2, Ptgr3, Ptk7, Ptmal5, Ptpn9, Ptprg, Ptprk, Ptrh1, Ptrh2, Ptrhd1, Pum3, Pura, Pus1, Pus3, Pus7, Pus7l, Pusl1, Pwp1,
Pwp2, Pwwp2a, Pwwp2b, Pwwp3a, Pxmp4, Pxylp1, Pycr2, Pygo2, Pyroxd1, Pyroxd2, Qng1, Qpctl, Qprt, Qrsl1, Qsox1, Qsox2, Qtman, Qtrt1, R3hcc1l, R3hdm1, R3hdm2, R3hdm4, Rab11fip2, Rab11fip3, Rab11fip4,
Rab19, Rab20, Rab22a, Rab23, Rab25, Rab2b, Rab31, Rab34, Rab3d, Rab40c, Rab4a, Rab7b, Rab9a, Rabepk, Rabgef1, Rabggta, Rabl3, Racgap1, Rad1, Rad17, Rad18, Rad50, Rad51c, Rad51d, Rad52,
Rad9a, Rae1, Rap1gap, Rap1gap2, Rap2b, Rapgef5, Raph1, Rarg, Rars2, Rasa4, Rasal1, Rasgef1b, Rasgrp3, Rasgrp4, Rasip1, Rasl12, Rassf1, Rassf3, Rassf4, Rassf8, Raver1, Rbak, Rbbp5, Rbbp8, Rbbp9,
Rbks, Rbl1, Rbm14, Rbm15b, Rbm18, Rbm19, Rbm28, Rbm33, Rbm34, Rbm43, Rbm47, Rbm48, Rbm8a, Rbms2, Rbms3, Rbmx2, Rbmxl1, Rbpj, Rbsn, Rcan3, Rcbtb1, Rcc1, Rcc1l, Rce1, Rcl1,
Rcor3, Rdh10, Rdh13, Rdh14, Rdm1, Reck, Recql5, Reep4, Reep5, Relb, Rell1, Relt, Retreg2, Rev3l, Rex1bd, Rexo1, Rfc2, Rfc3, Rfc5, Rfesd, Rffl, Rflnb, Rfng, Rft1, Rfx1,
Rfxank, RGD1311745, RGD1560723, RGD1561143, Rgl1, Rgl2, Rgmb, Rgp1, Rgs12, Rgs3, Rgs6, Rhbdd2, Rhbdd3, Rhbdf2, Rhobtb1, Rhobtb2, Rhof, Rhoj, Rhoq, Rhot1, Rhot2, Ric8b, Rig1, Rilp, Rilpl1,
Rin2, Rin3, Ring1, Rinl, Rint1, Riok2, Riox1, Riox2, Ripk2, Ripor1, Rlig1, Rmc1, Rmdn1, Rmdn3, Rmp24, Rmp64, Rn50_X_0663.2, Rn50_X_0714.1, Rnaseh1, Rnaseh2c, Rnasel, Rnd3, Rnf103, Rnf121, Rnf122,
Rnf126, Rnf138, Rnf144a, Rnf150, Rnf166, Rnf168, Rnf169, Rnf170, Rnf185, Rnf19b, Rnf20, Rnf214, Rnf215, Rnf216, Rnf25, Rnf26, Rnf31, Rnf34, Rnf38, Rnf44, Rnf5, Rnf7, Rnf8, Rngtt, Rnpc3,
Rnpepl1, Rogdi, Romo1, Rp2, Rp9, Rpain, Rpap1, Rpf2, Rpp30, Rpp38, Rpp40, Rprd1b, Rprm, Rps10l1-2, Rps12l1, Rps19bp1, Rps6ka2, Rps6ka4, Rps6ka5, Rps6kb2, Rps6kc1, Rptor, Rpusd1, Rpusd3, Rpusd4,
Rragd, Rras, Rreb1, Rrm2b, Rrm2l1, Rrp12, Rrp15, Rrp1b, Rrp7a, Rrp8, Rrp9, Rrs1, RT1-CE15, RT1-CE3, RT1-Db2, Rtca, Rtf1, Rtn4ip1, Rundc1, Runx2, Rusf1, Rwdd1, Rwdd2b, Rwdd4, Rxrb,
Rybp, S100a16, S100a3, S1pr2, S1pr4, Saal1, Safb2, Samd8, Sap130, Sap18, Sap25, Sap30, Sap30bp, Sars2, Saxo6, Saysd1, Sbno2, Sc5d, Scamp4, Scand1, Scap, Scaper, Scara5, Scarf2, Scimp,
Sclt1, Scmh1, Scml4, Scnm1, Sco1, Scoc, Scrib, Scrn2, Scrn3, Scyl2, Scyl3, Sdad1, Sdccag8, Sde2, Sdhaf3, Sdhaf4, Sec14l1, Sec14l2, Sec22a, Sec23a, Sec23ip, Sec24a, Sec24b, Sec24d, Sec61a2,
Selenon, Selp, Sema3g, Sema4a, Sema5a, Sema6a, Sema6d, Senp1, Senp2, Senp3, Senp7, Sephs1, Sepsecs, Septin10, Serf1, Sergef, Serpina3l, Serpine2, Sertad1, Sertad2, Sertad3, Sesn2, Setd1b, Setd3, Setd4,
Setd6, Sf3a1, Sf3a2, Sf3b4, Sfi1, Sfmbt1, Sfrp1, Sfswap, Sft2d2, Sgcb, Sgce, Sgf29, Sgms1, Sgsh, Sgsm2, Sh2d1a, Sh2d1b, Sh2d2a, Sh2d4a, Sh3bgrl2, Sh3bp1, Sh3d19, Sh3glb2, Sh3tc1, Sh3yl1,
She, Shfl, Shkbp1, Shld1, Shpk, Shprh, Shtn1, Siae, Siah1, Siah2, Sigirr, Siglece, Siglech, Sik1, Sik3, Sil1, Sipa1l2, Siral2, Sirt3, Sirt5, Sirt6, Siva1, Ska2, Ska3, Sla2,
Slain1, Slain2, Slamf8, Slamf9, Slc10a7, Slc12a9, Slc16a10, Slc16a13, Slc17a9, Slc19a2, Slc1a4, Slc20a2, Slc22a17, Slc22a18, Slc25a12, Slc25a13, Slc25a15, Slc25a16, Slc25a19, Slc25a23, Slc25a24, Slc25a25, Slc25a28, Slc25a32, Slc25a33,
Slc25a35, Slc25a38, Slc25a42, Slc25a43, Slc25a44, Slc25a45, Slc26a11, Slc26a2, Slc26a6, Slc27a3, Slc27a4, Slc29a1, Slc29a3, Slc2a6, Slc2a8, Slc2a9, Slc30a6, Slc31a1, Slc31a2, Slc33a1, Slc35a2, Slc35a4, Slc35a5, Slc35b2, Slc35c1,
Slc35c2, Slc35d2, Slc35e1, Slc35e2b, Slc35f5, Slc35f6, Slc36a1, Slc36a4, Slc37a1, Slc37a2, Slc37a3, Slc38a12, Slc38a5, Slc38a7, Slc38a9, Slc39a10, Slc39a11, Slc39a13, Slc39a14, Slc39a3, Slc39a6, Slc39a9, Slc41a1, Slc43a1, Slc45a3,
Slc45a4, Slc46a3, Slc49a4, Slc4a1ap, Slc50a1, Slc52a2, Slc61a1, Slc66a1, Slc66a3, Slc68a1, Slc75a1, Slc7a11, Slc7a6, Slc7a6os, Slc7a8, Slc9a6, Slc9a8, Slf1, Slirp, Slitrk6, Slx1b, Slx4, Smad3, Smad7, Smagp,
Smap1, Smarcal1, Smc5, Smco4, Smg6, Smg8, Smg9, Smim1, Smim11, Smim19, Smim26, Smim3, Smim8, Smndc1, Smoc2, Smox, Smpd2, Smpd4, Sms, Smtn, Smug1, Smurf1, Smyd5, Snap47, Snapc1,
Snapc2, Snapc4, Snapc5, Snca, Sned1, Snrnp35, Snrpa, Snrpa1, Snrpc, Snrpf, Snupn, Snw1, Snx11, Snx12, Snx15, Snx19, Snx22, Snx24, Snx25, Snx27, Snx32, Snx33, Snx7, Socs1, Socs2,
Socs3, Socs6, Sod3, Sorbs3, Sos2, Sp2, Spag5, Spag7, Spart, Spata13, Spata2, Spata2L, Spc24, Spc25, Spdl1, Specc1, Speer4c1l, Spen, Spg7, Sphk1, Sphk2, Spice1, Spin1, Spindoc, Spint1,
Spire1, Spns1, Spns3, Spon2, Spout1, Sppl3, Spring1, Sprtn, Spry2, Spryd3, Spryd4, Spryd7, Spty2d1, Sqor, Src, Srcap, Srcin1, Srebf1, Srf, Srfbp1, Srgap1, Srp14, Srp68, Srp72, Srp9,
Srpx, Srr, Srrd, Srsf4, Srsf9, Ssbp2, Ssbp3, Ssbp4, Ssh1, Ssh3, Ssna1, Sstr3, Ssx2ip, St14, St6galnac2, St6galnac4, St6galnac6, St7l, St8sia1, Stab1, Stam2, Stambpl1, Star, Stard10, Stard13,
Stau2, Stc2, Steap4, Stfa2, Stim2, Stimate, Stk11ip, Stk16, Stk3, Stk38l, Stk40, Stn1, Stoml1, Strada, Stradb, Strip1, Strn, Stub1, Stx16, Stx17, Stx18, Stx2, Stx3, Stxbp1, Stxbp5,
Sufu, Sugp2, Sulf2, Sumf1, Sumf2, Sun1, Suox, Supt3h, Supt7l, Surf6, Susd3, Suv39h1, Svip, Swsap1, Swt1, Syce1l, Syde1, Sympk, Syne3, Synj2bp, Synm, Synpo, Synpo2, Syt13, Sytl1,
Sytl4, Szt2, Tab1, Tada1, Tada2a, Tada2b, Tada3, Taf11, Taf12, Taf13, Taf1c, Taf2, Taf4b, Taf5, Taf5l1, Taf6l, Taf8, Tafa3, Tal1, Tamalin, Tamm41, Tango6, Tarbp2, Tasl, Tatdn1,
Tatdn3, Tax1bp3, Tbc1d10a, Tbc1d13, Tbc1d14, Tbc1d17, Tbc1d25, Tbc1d31, Tbc1d4, Tbc1d8, Tbc1d9, Tbcc, Tbccd1, Tbcel, Tbck, Tbl2, Tbl3, Tbrg1, Tbx21, Tceal1, Tceanc2, Tcf23, Tcf7l2, Tchp, Tctn1,
Tdrd3, Tead1, Tecpr1, Tedc1, Tefm, Telo2, Tent4b, Tent5a, Tepsin, Terf1, Terf2, Tesk2, Tet2, Tet3, Tex10, Tex2, Tex264, Tex30, Tfap4, Tfb2m, Tfcp2, Tfe3, Tfeb, Tfg, Tfip11,
Tfr2, Tgds, Tgfb1i1, Tgfbr1, Tgfbrap1, Tgif1, Tgm1, Tgs1, Thada, Thap11, Thap2, Thap3, Thap4, Thap7, Thbs2, Them6, Themis2, Thg1l, Thoc3, Thtpa, Thumpd2, Thyn1, Tifab, Tigd2, Timcc,
Timd2, Timeless, Timm10, Timm21, Timm22, Timm50, Timm8a1, Timm8b, Timm9, Timmdc1, Tinagl1, Tiparp, Tipin, Tipinl1, Tiprl, Tirap, Tjap1, Tk2, Tkfc, Tlcd4, Tle3, Tlk2, Tlnrd1, Tlr1, Tlr11,
Tlr12, Tlr3, Tlr5, Tlr9, Tlx1, Tm2d1, Tm2d3, Tm4sf1, Tm6sf1, Tmbim1, Tmc8, Tmcc1, Tmcc3, Tmco4, Tmco6, Tmed1, Tmed4, Tmed8, Tmem100, Tmem106a, Tmem109, Tmem11, Tmem115, Tmem119, Tmem126a,
Tmem129, Tmem132a, Tmem135, Tmem138, Tmem140, Tmem141, Tmem147, Tmem150b, Tmem150c, Tmem160, Tmem161a, Tmem161b, Tmem163, Tmem164, Tmem167b, Tmem170a, Tmem175, Tmem177, Tmem18, Tmem181, Tmem184b, Tmem184c, Tmem185a, Tmem185b, Tmem186,
Tmem19, Tmem192, Tmem203, Tmem209, Tmem216, Tmem218, Tmem219, Tmem222, Tmem234, Tmem242, Tmem250, Tmem252, Tmem254, Tmem258b, Tmem259, Tmem260, Tmem263, Tmem268, Tmem273, Tmem33, Tmem35b, Tmem38a, Tmem38b, Tmem39a, Tmem39b,
Tmem41a, Tmem42, Tmem43, Tmem50b, Tmem51, Tmem60, Tmem62, Tmem63a, Tmem63b, Tmem63c, Tmem64, Tmem65, Tmem68, Tmem70, Tmem80, Tmem86a, Tmem86b, Tmem87a, Tmem87b, Tmem9, Tmem94, Tmem97, Tmem98, Tmem9b, Tmlhe,
Tmod1, Tmt1a, Tmub1, Tmub2, Tmx4, Tnfaip1, Tnfaip2, Tnfaip8l1, Tnfrsf17, Tnfrsf18, Tnfrsf25, Tnfrsf4, Tnfrsf9, Tnfsf10, Tnfsf12, Tnfsf13b, Tnik, Tnip2, Tnk1, Tnks, Tnnt3, Tnrc18, Tnrc6c, Tob1, Tob2,
Toe1, Tollip, Tom1, Tomm40, Tomm40l, Top1mt, Top3a, Top3b, Topors, Tor1a, Tor1aip2, Tor1b, Tor2a, Tor3a, Tor4a, Tox, Tp53bp1, Tp53bp2, Tp53i11, Tp53i13, Tp53i3, Tp53inp2, Tp53rka, Tp53rkb, Tpcn2,
Tpgs1, Tpmt, Tppp3, Tpra1, Tprn, Tpst1, Tpx2, Trabd, Tradd, Traf3, Traf4, Traf6, Trak1, Tram2, Trappc12, Trappc2, Trappc2l, Trappc4, Trappc5, Trappc6a, Trappc9, Trbv1, Trbv16, Trdmt1, Treml1,
Trib1, Trib2, Tril, Trim10, Trim11, Trim14, Trim23, Trim24, Trim25, Trim26, Trim37, Trim39, Trim41, Trim44, Trim47, Trim58, Trim65, Trim68, Trio, Trip13, Trip4, Trip6, Trmt1, Trmt10a, Trmt10b,
Trmt11, Trmt13, Trmt1l, Trmt2a, Trmt5, Trmu, Trnt1, Trpm6, Trpv2, Trub1, Tsc1, Tsc22d2, Tsen15, Tsen54, Tsfm, Tshz1, Tshz2, Tslig2, Tspan17, Tspan18, Tspan2, Tspan5, Tspan6, Tspyl1, Tsr2,
Tsr3, Tssc4, Tstd1, Tstd2, Tstd3, Ttc13, Ttc19, Ttc23, Ttc27, Ttc28, Ttc32, Ttc38, Ttc39c, Ttc4, Ttc7b, Ttf1, Tti1, Tti2, Ttl, Ttll12, Ttll4, Ttll7, Tubb1, Tubb2a, Tube1,
Tubgcp2, Tubgcp3, Tubgcp6, Tulp3, Tulp4, Tusc2, Tusc3, Tut1, Twnk, Twsg1, Txk, Txlng, Txndc15, Tymp, Tyms, Tysnd1, Tyw1, Tyw2, Tyw3, Tyw5, U2af1l4, Uaca, Uap1, Uba5, Uba7,
Ubap1, Ubash3a, Ubash3b, Ube2c, Ube2d1, Ube2e2, Ube2l6, Ube2t, Ube2v2, Ube3b, Ube4b, Ubfd1, Ubiad1, Ubl7, Ubn2, Ubox5, Ubqln2, Ubr7, Ubtd1, Ubxn2b, Ubxn4, Ubxn6, Uchl5, Uck1, Uckl1,
Ufl1, Ufm1, Ufsp1, Uhrf1, Ulk1, Ulk3, Unc13d, Unc45a, Unc5b, Unc5c, Unc79, Ung, Unk, Upf3a, Upf3b, Uqcc1, Uqcc6, Uqcrb, Uqcrq, Urah, Urb1, Urm1, Uros, Usb1, Ushbp1,
Usp10, Usp11, Usp20, Usp21, Usp28, Usp30, Usp36, Usp39, Usp40, Usp42, Usp45, Usp46, Usp54, Usp6nl, Uspl1, Ust, Utp14a, Utp15, Utp20, Utp23, Utp25, Utp3, Utp4, Vac14, Vamp4

Term: spleen
A highly vascular ductless organ that is located in the left abdominal region near the stomach or intestine of most vertebrates and is concerned with final destruction of red blood cells, filtration and storage of blood, and production of lymphocytes.
Identifier: BTO:0001281
Parent terms: is a lymphoid tissue; is a viscus; part of immune system
